CRB3 (Homo sapiens): relations recorded in curated interaction databases

CRB3 interacts with ANKRD46 (IntAct/BioGRID) [PMID 32296183]; BCL2L13 (IntAct/BioGRID) [PMID 32296183]; BET1 (IntAct/BioGRID) [PMID 32296183]; EPB41L5 (IntAct) [PMID 17920587]; FUNDC2 (IntAct/BioGRID) [PMID 32296183]; HMOX1 (IntAct/BioGRID) [PMID 32296183]; HMOX2 (IntAct/BioGRID) [PMID 32296183]; MIB1 (BioGRID) [PMID 31462741]; NDUFA3 (IntAct/BioGRID) [PMID 32296183]; PALS1 (IntAct/BioGRID/HPRD) [PMID 12527193, 20861307, 33961781]; PARD6A (HPRD) [PMID 14718572]; PARD6B (BioGRID) [PMID 23439680]; PATJ (HPRD) [PMID 11964389, 12527193]; PLLP (IntAct/BioGRID) [PMID 32296183]; PLP2 (IntAct/BioGRID) [PMID 32296183]; PROM1 (IntAct) [PMID 23084749]; PSENEN (IntAct/BioGRID) [PMID 32296183]; PSMA3 (IntAct/BioGRID) [PMID 25416956]; RAB11FIP5 (IntAct) [PMID 24591568]; RABAC1 (IntAct/BioGRID) [PMID 32296183]; SERF1A (IntAct/BioGRID) [PMID 32296183]; SERF1B (IntAct/BioGRID) [PMID 32296183]; SERP1 (IntAct/BioGRID) [PMID 32296183]; SLC39A9 (IntAct/BioGRID) [PMID 32296183]; STX5 (IntAct/BioGRID) [PMID 32296183].
CRB3 interacts with TECR (IntAct/BioGRID) [PMID 32296183]; TMEM222 (IntAct/BioGRID) [PMID 32296183]; TREX1 (IntAct/BioGRID) [PMID 32296183]; UBIAD1 (IntAct/BioGRID) [PMID 32296183]; VAMP1 (IntAct/BioGRID) [PMID 32296183]; VTI1B (IntAct/BioGRID) [PMID 32296183]; WDR83 (BioGRID) [PMID 23439680]; YIPF6 (IntAct/BioGRID) [PMID 32296183].
CRB3 is in a complex with PALS1 (IntAct) [PMID 14681455, 16129888, 19625503, 32411799]; PATJ (IntAct) [PMID 14681455, 16129888, 19625503, 32411799].